Organism: Danio rerio
Source: FishEnrichr library GO Biological Process 2018
Set type: genes annotated to a Gene Ontology biological process

Genes (9):
cav3, disp1, gli1, gli2a, prdm1a, scube2, shha, smo, sox6

Set: muscle cell fate commitment (GO:0042693)
